# TG(22:5(7Z,10Z,13Z,16Z,19Z)/16:1(9Z)/22:6(4Z,7Z,10Z,13Z,16Z,19Z))

Organism: Homo sapiens
Source: Harmonizome dataset HMDB Metabolites of Enzymes
Set type: metabolite
Association: protein-metabolite associations by manual literature curation
Measurement: association by literature curation

Genes (34):
CES1, MOGAT3, CETP, LIPE, LIPA, DGAT1, DGAT2, LIPG, LIPF, CEL, CPT2, PNPLA3, PNPLA4, MTTP, APOE, SLC27A1, PLB1, PNLIPRP1, MGLL, MOGAT2, APOA4, LPL, APOA5, PNLIP, CPT1B,
CPT1A, APOA1, LIPC, CD36, APOB, P4HB, MOGAT1, APOC3, PNLIPRP2

Link: http://www.hmdb.ca/metabolites/HMDB55829
